copii vesicle coat
Homo sapiens, Harmonizome dataset GO Cellular Component Annotations 2015

One of two multimeric complexes that forms a membrane vesicle coat. COPII is best characterized in S. cerevisiae, where the subunits are called Sar1p, Sec13p, Sec31p, Sec23p, and Sec24p. Vesicles with COPII coats are found associated with endoplasmic reticulum (ER) membranes at steady state. (Gene Ontology, GO_0030127)

Link: http://amigo.geneontology.org/amigo/term/GO:0030127
Set type: cellular component

Genes (8):
SEC23A, SEC23B, SEC24A, SEC24B, SEC24C, SEC24D, SEC31A, VMA21
